# MP_ABNORMAL_URINE_URIC_ACID_LEVEL

Organism: Mus musculus
Source: MSigDB 2026.2.Mm, Mammalian Phenotype Ontology

anomaly in the amount in the urine of the final oxidation product of purine catabolism in humans and primates, but which in rodents and most other mammals is normally is further oxidized by uricase to allantoin that is excreted in the urine

Members (19):
Scube3, Slc17a3, Slc22a8, Hnf1a, Slc2a9, Umod, Mocs1, Cebpd, Upk2, Mocs2, Oit3, Slc22a6, Ahr, Kctd1, Uox, Slc22a12, Slc12a1, Abcg2, Aprt

Exact source: MP:0009809
